Organism: Homo sapiens
Source: Gene Ontology annotations
Aspect: cellular component
Evidence codes: IBA biological aspect of ancestor; IDA direct assay; IEA electronic annotation; ISS sequence or structural similarity; TAS traceable author statement

Genes annotated directly (42):
- APC (APC regulator of Wnt signaling pathway): colocalizes with, IBA
- APC2 (APC regulator of Wnt signaling pathway 2): colocalizes with, IDA PMID:10644998; IDA PMID:11691822; IDA PMID:25753423; IBA
- ARHGAP18 (Rho GTPase activating protein 18): part of, IDA PMID:28251925
- ARL3 (ARF like GTPase 3): located in, IDA PMID:12417528
- BCAS3: located in, ISS
- BCL10 (BCL10 immune signaling adaptor): located in, IDA PMID:23264731
- BICD1 (BICD cargo adaptor 1): colocalizes with, IDA PMID:20089649
- BIRC5 (baculoviral IAP repeat containing 5): located in, IDA PMID:9859993
- CFAP96 (cilia and flagella associated protein 96): is active in, IBA | located in, IDA PMID:29257953
- CIMAP1D (CIMAP1 family member D): is active in, IBA | located in, IDA PMID:23264731
- CLASP1: is active in, IBA | located in, IDA PMID:11290329; IEA
- CLASP2: is active in, IBA | located in, IDA PMID:11290329; IEA
- CLMP (CXADR like cell adhesion molecule): located in, IDA PMID:23264731; IEA
- CYLD (CYLD lysine 63 deubiquitinase): colocalizes with, IDA PMID:17495026
- CYP2A6 (cytochrome P450 family 2 subfamily A member 6): located in, IDA PMID:23264731
- DCXR (dicarbonyl and L-xylulose reductase): located in, IDA PMID:23264731
- DYNC2LI1: colocalizes with, ISS
- DYNLT1 (dynein light chain Tctex-type 1): located in, IDA (part of osteoclast) PMID:21262767
- ENKD1 (enkurin domain containing 1): is active in, IBA | located in, IDA PMID:23264731
- FAM161B (FAM161 centrosomal protein B): located in, IDA PMID:22791751
- FHDC1 (FH2 domain containing 1): located in, ISS; IEA
- GRAMD2B (GRAM domain containing 2B): is active in, IBA | located in, IDA PMID:23264731
- GTSE1 (G2 and S-phase expressed 1): is active in, IBA | located in, IDA PMID:10974554
- HID1 (HID1 domain containing): located in, IDA PMID:23264731
- KIF2C (kinesin family member 2C): colocalizes with, ISS
- MAP10: is active in, IBA | located in, IDA PMID:23264731
- MAPRE3: colocalizes with, IDA PMID:10644998
- MID1 (midline 1): colocalizes with, IDA PMID:18949047
- MTUS2: colocalizes with, IDA PMID:19543227
- RAB3D (RAB3D, member RAS oncogene family): located in, IDA (part of osteoclast) PMID:21262767
- REEP2 (receptor accessory protein 2): is active in, IBA | located in, IDA PMID:23264731
- SAA1 (serum amyloid A1): part of, IDA PMID:22131810
- SCTR (secretin receptor): located in, IDA PMID:23264731
- SELENOS (selenoprotein S): located in, IDA PMID:23264731
- SERP1 (stress associated endoplasmic reticulum protein 1): located in, IDA PMID:23264731
- SNPH (syntaphilin): is active in, IBA | located in, IDA PMID:23264731
- SPACA9 (sperm acrosome associated 9): located in, IDA PMID:23264731
- SRPRB (SRP receptor subunit beta): located in, IDA PMID:23264731
- TMEM214 (transmembrane protein 214): located in, IDA PMID:23264731
- TPT1 (tumor protein, translationally-controlled 1): located in, IDA (existence overlaps mitotic cell cycle) PMID:15162379
- TRPV4 (transient receptor potential cation channel subfamily V member 4): colocalizes with, ISS; IEA
- TUBGCP2 (tubulin gamma complex component 2): located in, TAS PMID:9566967

Genes annotated directly: located in, IEA (5):
- TUBA1A (tubulin alpha 1a)
- TUBA1B (tubulin alpha 1b)
- TUBA1C (tubulin alpha 1c)
- TUBG1 (tubulin gamma 1)
- TUBG2 (tubulin gamma 2)

Genes annotated directly: is active in, IBA (9):
- REEP4 (receptor accessory protein 4)
- TOGARAM2 (TOG array regulator of axonemal microtubules 2)
- REEP1 (receptor accessory protein 1)
- REEP3 (receptor accessory protein 3)
- SYBU (syntabulin)
- DYNC1H1
- MAPRE2
- TOGARAM1 (TOG array regulator of axonemal microtubules 1)
- MAPRE1

Further genes annotated to more specific terms (65):
- ARFGEF2 (ARF guanine nucleotide exchange factor 2)
- ARL6 (ARF like GTPase 6)
- CCSAP (centriole, cilia and spindle associated protein)
- CEP162 (centrosomal protein 162)
- CFAP107 (cilia and flagella associated protein 107)
- CFAP126 (cilia and flagella associated protein 126)
- CFAP141 (cilia and flagella associated protein 141)
- CFAP144 (cilia and flagella associated protein 144)
- CFAP161 (cilia and flagella associated protein 161)
- CFAP20 (cilia and flagella associated protein 20)
- CFAP206 (cilia and flagella associated protein 206)
- CFAP210 (cilia and flagella associated protein 210)
- CFAP276 (cilia and flagella associated protein 276)
- CFAP45 (cilia and flagella associated protein 45)
- CFAP52 (cilia and flagella associated protein 52)
- CFAP53 (cilia and flagella associated protein 53)
- CFAP68 (cilia and flagella associated protein 68)
- CFAP77 (cilia and flagella associated protein 77)
- CFAP90 (cilia and flagella associated protein 90)
- CFAP95 (cilia and flagella associated protein 95)
- CIMIP2A
- CIMIP2B
- CIMIP2C
- DUSP21 (dual specificity phosphatase 21)
- DYNLT3 (dynein light chain Tctex-type 3)
- EFCAB6 (EF-hand calcium binding domain 6)
- EFHB (EF-hand domain family member B)
- EFHC1 (EF-hand domain containing 1)
- EFHC2 (EF-hand domain containing 2)
- ENKUR (enkurin, TRPC channel interacting protein)
- FAM161A (FAM161 centrosomal protein A)
- IFT70A (intraflagellar transport 70A)
- IFT70B (intraflagellar transport 70B)
- KIF18A (kinesin family member 18A)
- KIF18B (kinesin family member 18B)
- KIF9 (kinesin family member 9)
- MAP9
- MISP (mitotic spindle positioning)
- MNS1 (meiosis specific nuclear structural 1)
- NME7 (NME/NM23 family member 7)
- NUMA1 (nuclear mitotic apparatus protein 1)
- PACRG (parkin coregulated)
- PAFAH1B1 (platelet activating factor acetylhydrolase 1b regulatory subunit 1)
- PDE4DIP (phosphodiesterase 4D interacting protein)
- PIERCE1
- PIERCE2
- RIBC1 (RIB43A domain with coiled-coils 1)
- RIBC2 (RIB43A domain with coiled-coils 2)
- SAXO1 (stabilizer of axonemal microtubules 1)
- SAXO2 (stabilizer of axonemal microtubules 2)
- SAXO4 (stabilizer of axonemal microtubules 4)
- SPAG8 (sperm associated antigen 8)
- SPMIP10
- SPMIP11
- SPMIP6
- SPMIP8
- SPMIP9
- TEKT1 (tektin 1)
- TEKT2 (tektin 2)
- TEKT3 (tektin 3)
- TEKT4 (tektin 4)
- TEKT5 (tektin 5)
- TEKTIP1 (tektin bundle interacting protein 1)
- TEKTL1 (tektin like 1)
- TUBB4B (tubulin beta 4B class IVb)

GO term: cytoplasmic microtubule
Any microtubule in the cytoplasm of a cell.
Identifier: GO:0005881
Parent terms: is a microtubule; part of cytoplasm
Child terms with annotated genes: astral microtubule (11); axonemal microtubule (57); cortical microtubule (3); cytoplasmic microtubule plus-end (2)
